Organism: Homo sapiens
Source: Harmonizome dataset CTD Gene-Chemical Interactions
Set type: chemical
Association: gene-chemical associations by manual literature curation
Measurement: association by literature curation

Genes (23):
- CCL2 (C-C motif chemokine ligand 2)
- CD4 (CD4 molecule)
- CRP (C-reactive protein)
- CXCL8 (C-X-C motif chemokine ligand 8)
- CYP19A1 (cytochrome P450 family 19 subfamily A member 1)
- F2 (coagulation factor II, thrombin)
- F7 (coagulation factor VII)
- FGA (fibrinogen alpha chain)
- FGB (fibrinogen beta chain)
- FGG (fibrinogen gamma chain)
- FSHB (follicle stimulating hormone subunit beta)
- HMGB1 (high mobility group box 1)
- IGF1 (insulin like growth factor 1)
- IL6 (interleukin 6)
- LHB (luteinizing hormone subunit beta)
- NFKB1 (nuclear factor kappa B subunit 1)
- PLAT (plasminogen activator, tissue type)
- PROC (protein C, inactivator of coagulation factors Va and VIIIa)
- PROS1 (protein S)
- PTGS2 (prostaglandin-endoperoxide synthase 2)
- SERPINC1 (serpin family C member 1)
- SERPINE1 (serpin family E member 1)
- TNF (tumor necrosis factor)

Set: dienogest
Link: http://ctdbase.org/detail.go?type=chem&acc=C023635
